Organism: Drosophila melanogaster
Source: Gene Ontology annotations
Aspect: cellular component
Evidence codes: IBA biological aspect of ancestor; IDA direct assay; IEA electronic annotation; ISM sequence model; TAS traceable author statement

Genes annotated directly (20):
- ave (aveugle): is active in, IBA | located in, IDA PMID:16600911
- CG14644 (uncharacterized protein): located in, IEA
- CG14736 (uncharacterized protein): located in, IEA
- CG31358 (uncharacterized protein): located in, IEA
- cnk (connector enhancer of ksr): is active in, IBA | located in, IDA PMID:16600911; IDA PMID:9814705
- cno (canoe): located in, IDA PMID:10639730
- gish (gilgamesh): located in, IDA PMID:27280464
- Gprk2 (G protein-coupled receptor kinase 2): located in, IDA PMID:26863604
- Herc4 (HECT and RLD domain containing E3 ubiquitin ligase 4): located in, IDA PMID:26508789
- hop (hopscotch): located in, IDA PMID:18424141
- Lkb1 (Lkb1 kinase): is active in, IDA PMID:36899949
- Myd88 (Myd88): located in, IDA PMID:22464168
- Pdk1 (Phosphoinositide-dependent kinase 1): is active in, TAS PMID:36899949
- Pli (Pellino): located in, IDA PMID:24632597
- Rgk1 (Rad, Gem/Kir family member 1): located in, ISM PMID:24992013
- Rgk2 (Rad, Gem/Kir family member 2): located in, ISM PMID:24992013
- Rgk3 (Rad, Gem/Kir family member 3): located in, ISM PMID:24992013
- sty (sprouty): located in, IDA PMID:10089881
- tub (tube): located in, IDA PMID:22464168
- wek (weckle): located in, IDA PMID:16782008

Genes annotated directly: is active in, IBA (4):
Dhit, shrb, Stacl, Traf6

Further genes annotated to more specific terms (36):
- Galphai (G protein alpha subunit i)
- Abl (Abl tyrosine kinase)
- cos (costa)
- trio (trio)
- kibra (kibra)
- exp (expansion)
- FER (FER tyrosine kinase)
- CG43324 (uncharacterized protein)
- Sos (Son of sevenless)
- Gbeta76C (G protein beta subunit 76C)
- ex (expanded)
- CG30054 (uncharacterized protein)
- l(2)gd1 (lethal (2) giant discs 1)
- baz (bazooka)
- Stat92E (Signal-transducer and activator of transcription protein at 92E)
- Moe (Moesin)
- Mer (Merlin)
- Ggamma30A (G protein gamma subunit 30A)
- Ggamma1 (G protein gamma subunit 1)
- Galphaf (G protein alpha subunit f)
- Gbeta5 (G protein beta subunit 5)
- Rop (Ras opposite)
- wkd (whacked)
- CG10939 (uncharacterized protein)
- reb (rebuf)
- kmr (kramer)
- fu (fused)
- Galphaq (G protein alpha subunit q)
- Vinc (Vinculin)
- Rab35 (Rab35)
- Galphao (G protein alpha subunit o)
- cta (concertina)
- mbc (myoblast city)
- Gbeta13F (G protein beta subunit 13F)
- CG17760 (uncharacterized protein)
- Galphas (G protein alpha subunit s)

GO term: cytoplasmic side of plasma membrane
The leaflet of the plasma membrane that faces the cytoplasm, including any protein embedded in, attached to, or peripherally associated with it.
Identifier: GO:0009898
Synonyms: internal leaflet of plasma membrane; internal side of plasma membrane
Parent terms: is a cytoplasmic side of membrane; part of plasma membrane
Child terms with annotated genes: extrinsic component of cytoplasmic side of plasma membrane (24); cytoplasmic side of apical plasma membrane (13)
